Organism: Homo sapiens
Source: DisGeNET, curated associations
Class: Neoplastic Process

Associated genes (4):
- AKT1 (AKT serine/threonine kinase 1): score 0.33; CGI; 0 papers
- EGFR (epidermal growth factor receptor): score 0.33; CGI; 0 papers
- FGFR2 (fibroblast growth factor receptor 2): score 0.32; CGI; 0 papers
- PIK3R2 (phosphoinositide-3-kinase regulatory subunit 2): score 0.30; CGI; 0 papers

Disease: Endometrial adenocarcinoma
UMLS: C1153706
